Organism: Pseudomonas aeruginosa PAO1
Source: Gene Ontology annotations
Aspect: biological process
Evidence codes: IBA biological aspect of ancestor; IEA electronic annotation

Genes annotated directly (4):
- coaE (dephospho-CoA kinase): involved in, IEA; IBA
- coaD (phosphopantetheine adenylyltransferase): involved in, IEA; IBA
- coaC (bifunctional phosphopantothenoylcysteine decarboxylase/phosphopantothenate synthase): involved in, IEA; IBA
- PA4279 (pantothenate kinase): involved in, IEA

GO term: coenzyme A biosynthetic process
The chemical reactions and pathways resulting in the formation of coenzyme A, 3'-phosphoadenosine-(5')diphospho(4')pantatheine, an acyl carrier in many acylation and acyl-transfer reactions in which the intermediate is a thiol ester.
Identifier: GO:0015937
Synonyms: CoA biosynthesis; coenzyme A anabolism; coenzyme A biosynthesis; coenzyme A formation; coenzyme A synthesis
Parent terms: is a coenzyme A metabolic process; is a sulfur compound biosynthetic process; is a purine-containing compound biosynthetic process; is a nucleoside phosphate biosynthetic process
